Organism: Homo sapiens
Source: Probes & Drugs

Targets (11):
- HDAC1 (histone deacetylase 1): inhibitor; biochemical pActivity 6.45
- HDAC10 (histone deacetylase 10): inhibitor; biochemical pActivity 6.19
- HDAC11 (histone deacetylase 11): inhibitor; biochemical pActivity 6.23
- HDAC2 (histone deacetylase 2): inhibitor; biochemical pActivity 5.81
- HDAC3 (histone deacetylase 3): inhibitor; biochemical pActivity 6.15
- HDAC4 (histone deacetylase 4): inhibitor; biochemical pActivity 5.51
- HDAC5 (histone deacetylase 5): inhibitor; biochemical pActivity 5.96
- HDAC6 (histone deacetylase 6): inhibitor; biochemical pActivity 8.1
- HDAC7 (histone deacetylase 7): inhibitor; biochemical pActivity 6.01
- HDAC8 (histone deacetylase 8): inhibitor; biochemical pActivity 6.44
- HDAC9 (histone deacetylase 9): inhibitor; biochemical pActivity 6.25

Compound: KA1010
